Gene set: mitotic cell cycle checkpoint
Species: Homo sapiens
Database: Harmonizome dataset GO Biological Process Annotations 2015
Description: A cell cycle checkpoint that ensures accurate chromosome replication and segregation by preventing progression through a mitotic cell cycle until conditions are suitable for the cell to proceed to the next stage. (Gene Ontology, GO_0007093)
Link: http://amigo.geneontology.org/amigo/term/GO:0007093
Set type: biological process

Genes (99):
ANAPC1, ANAPC10, ANAPC11, ANAPC2, ANAPC4, ANAPC5, ANAPC7, APC, ATF2, ATM, BCL2L1, BLM, BUB1, BUB1B, BUB3, C10orf90, CCNA2, CCND1, CCNG1, CDC16, CDC20, CDC23, CDC26, CDC27, CDK1,
CDK2, CDK5RAP3, CDKN2B, CENPF, CHFR, CLSPN, CSNK2A1, CSNK2A2, DLG1, FBXO31, FOXN3, FOXO4, GIGYF2, HMGA2, HRAS, HUS1, HUS1B, IER3, INTS3, KLHL22, KNTC1, MAD1L1, MAD2L1, MAD2L1BP, MAD2L2,
MBD4, MDC1, MRE11, MSH2, NABP1, NABP2, NAE1, NBN, NEK11, PLK1, PLK2, PLK3, PRCC, PSMG2, RAD17, RAD9A, RB1, RFWD3, RPA2, RPS27L, RPS6, SETMAR, SMC1A, STIL, SYF2,
TAOK3, TEX14, TGFB1, TICRR, TIPIN, TOP2A, TOP2B, TP53, TP63, TP73, TPR, TRRAP, TTK, UBE2C, UBE2D1, UBE2E1, USP17L2, WNT9A, XPC, ZNF207, ZNF830, ZW10, ZWILCH, ZWINT
